Relations of Homo sapiens SERPINA5 in curated interaction databases, through Pathway Commons

SERPINA5 interacts with ACR (BioGRID/HPRD) [PMID 7521127]; ANP32B (IntAct) [PMID 24388360]; APOB (IntAct) [PMID 24388360]; BCAP29 (IntAct/BioGRID) [PMID 30021884]; BCAP31 (IntAct/BioGRID) [PMID 30021884]; CANX (IntAct/BioGRID) [PMID 28514442]; CAPZB (IntAct) [PMID 24388360]; CBL (IntAct/BioGRID) [PMID 25814554]; CCAR2 (IntAct) [PMID 24388360]; CLIC1 (IntAct) [PMID 24388360]; CLTC (IntAct) [PMID 24388360]; COPS6 (IntAct/BioGRID/HPRD) [PMID 16169070]; DHH (BioGRID) [PMID 33961781]; EIF5B (IntAct) [PMID 24388360]; EIF6 (IntAct) [PMID 24388360]; EP300 (IntAct) [PMID 21988832]; EPS8 (IntAct/BioGRID) [PMID 25814554]; EPSTI1 (IntAct/BioGRID) [PMID 28514442, 33961781]; F10 (HPRD) [PMID 2551064]; F11 (BioGRID/HPRD) [PMID 2551064]; F2 (IntAct/DIP/HPRD) [PMID 12878585, 18362344]; FBXO2 (IntAct/BioGRID) [PMID 28514442, 33961781]; FGA (HPRD) [PMID 8589203]; FGB (HPRD) [PMID 8148485]; FGG (HPRD) [PMID 8384496].
SERPINA5 interacts with FLNA (IntAct) [PMID 24388360]; FN1 (IntAct) [PMID 24388360]; FURIN (IntAct/BioGRID) [PMID 28514442, 33961781]; H1-5 (IntAct/BioGRID) [PMID 30021884]; HECTD3 (IntAct/BioGRID) [PMID 28514442, 33961781]; HGFAC (IntAct/BioGRID) [PMID 28514442, 33961781]; HNF4A (BIND) [PMID 14988562]; HSP90AA1 (IntAct) [PMID 24388360]; HSPB1 (IntAct) [PMID 24388360]; KLK1 (HPRD) [PMID 9368023]; KLK2 (BioGRID/HPRD) [PMID 9016396, 9368023]; KLK3 (BioGRID/HPRD) [PMID 7509746, 8665956]; KLKB1 (BioGRID/HPRD) [PMID 2551064, 11864713]; LARS1 (IntAct) [PMID 24388360]; MASP1 (IntAct) [PMID 16554018]; MCM2 (IntAct) [PMID 24388360]; MIA2 (IntAct/BioGRID) [PMID 28514442, 33961781]; MIA3 (IntAct/BioGRID) [PMID 28514442, 33961781]; MSMO1 (IntAct/BioGRID) [PMID 30021884]; PGRMC2 (IntAct/BioGRID) [PMID 30021884]; PIAS4 (IntAct/BioGRID) [PMID 21988832]; PLAT (BioGRID/HPRD) [PMID 2551064]; PLAU (BioGRID/HPRD) [PMID 2551064, 2752144]; PLEC (IntAct) [PMID 24388360]; PRDX6 (IntAct) [PMID 24388360].
SERPINA5 interacts with PROC (BioGRID/HPRD) [PMID 2551064, 11123896]; PSPH (IntAct) [PMID 24388360]; RAF1 (BioGRID) [PMID 36244648]; RCHY1 (IntAct/BioGRID) [PMID 21988832]; RIDA (BioGRID) [PMID 21988832]; RPL10A (IntAct) [PMID 24388360]; RPL13 (IntAct) [PMID 24388360]; RPL7 (IntAct) [PMID 24388360]; RPL8 (IntAct) [PMID 24388360]; RPS2 (IntAct) [PMID 24388360]; RPS3 (IntAct) [PMID 24388360]; RPS6 (IntAct) [PMID 24388360]; RPS8 (IntAct) [PMID 24388360]; SEC22B (IntAct/BioGRID) [PMID 30021884]; SEMG2 (HPRD) [PMID 8665956]; SF3B3 (IntAct) [PMID 24388360]; THBD (HPRD) [PMID 12878585]; UPF1 (IntAct) [PMID 24388360]; WWOX (IntAct/BioGRID) [PMID 28514442, 33961781]; XPO5 (IntAct) [PMID 24388360]; ZZEF1 (IntAct/BioGRID) [PMID 28514442, 33961781].
SERPINA5 is in a complex with KLK3 (CORUM) [PMID 17253189]; SCG2 (CORUM) [PMID 17253189].